Relations of Homo sapiens AAMDC in MSigDB transcription factor motif sets, through Pathway Commons

AAMDC has its expression controlled by CUX1; E2F1; ELF2; ETS2; ETV4; FOXO1; FOXO3; FOXO4; GATA1; HNF1A; HSF1; IRF1; LEF1; MAF; MAZ; MEIS1; RELA; SP1; SREBF1; SRF; TCF3; TFCP2; VDR; ZIC2.